GO term: glutamyl aminopeptidase activity
Species: Gallus gallus
Database: Gene Ontology annotations
Description: Catalysis of the release of a N-terminal glutamate (and to a lesser extent aspartate) from a peptide.
Identifier: GO:0004230
Parent terms: is a aminopeptidase activity
Aspect: molecular function
Evidence codes: IEA electronic annotation

Genes annotated directly (1):
- ENPEP (glutamyl aminopeptidase): enables, IEA
